Organism: Gallus gallus
Source: miRDB v6.0
Method: targets predicted by MirTarget, scored from 50 to 100; a score above 80 is most likely real

Predicted targets, score 80 to 90 (169):
PLN STAG2 SNX30 CNTN4 SCD5 XKR6 LPIN1 PGM2L1 ARHGAP15 ZNF451 ADAMDEC1 SNTG1 MYZAP PPM1L DNAJB4 ARL8B HIVEP3 SCRN3 NEMP2 MYSM1 FAM171A1 SATB1 DHRS3 CPSF2 PTN
SIM1 CADPS2 INPP5E E2F3 NTPCR FAM117B WASL SLTM STON2 DIAPH2 TTYH3 COL4A1 ABI1 WDR86 SYK IFFO2 CCDC149 SYNGAP1 ELF5 MRPS17 SCAMP1 JMY DUSP27 NEXMIF NECAB1
CAPS2 PIK3R3 LPCAT1 MAPK10 TRPS1 PMS1 CYLD CLNK YTHDF1 AMOTL1 CYP24A1 ZFAND4 RAB21 STAG1 PTHLH DAB1 PLEKHA3 BBOX1 ABCC5 RALBP1 SH3BP2 DDX19 MBNL2 PHF3 UBXN2B
DACT2 GLS2 RABL3 SEMA6D DNAJA1 LOC422051 CREG2 ATAD1 CCDC88B HMG20A FNDC3B EVI2A RAB39B HNRNPA2B1 QKI ASMTL DPF3 PLCH1 NAMPTP1 ZBTB44 TBC1D22A DTD1 LTBP1 NEO1 RAB14
PRKAR2B ZNF148 UNC5A BRWD3 IRF6 PTPRA PAG1 DRAM1 FAM60A BCLAF1 NKAIN1 GGNBP2 DRP2 MN1 FSTL1 GAS7 GDF10 ZFX UFL1 VTI1A RAB7A SLC4A10 TFAM DNAJC11 MYO5C
SUGP1 ETV1 STRBP TRPM3 CENPI CCDC3 JAZF1 CELF4 LAMP1 ADAMTSL1 RNF5 INVS HS3ST1 PHF20 HECA FN3K DST FAR1 PPM1B SLC10A7 DGKH GABARAPL2 NFAT5 ATRNL1 CNP
SNAP29 NDRG1 PPHLN1 RFX4 SLC2A11L1 EIF4E PANK3 DTX3L FBXO8 KMT2C CHD1 GRK5 SCAI METTL11B RC3H1 TLCD4 TFDP2 LETM1 FAM199X

Predicted targets, score 90 to 100 (122):
ADAM22, ADAMTS6, ADARB2, AGPS, ANXA1, ARFGEF1, ARHGAP5, ARHGAP6, ARHGEF3, ARID5B, ASMT, ATP9B, BCAP29, BCAT1, BET1, BLTP1, BOLL, CCDC186, CCDC59, CCSER1, CERT1, CIB3, CLOCK, CLVS2, CREBBP,
CSTB, DNAJC10, DPYD, EEA1, EFR3A, ELAVL2, ETNK1, FLRT2, FRYL, FZD9, GPR12, GTF2A1, GUCY1A2, GUCY1A3, H3-3B, HDGFRP3, JARID2, KIF3C, KLF12, KPNA1, LDB3, LIN54, LOC107051846, LOC121106448, MAP1LC3A,
MAP4K5, MAPRE1, MFSD2B, MIB1, MLLT10, MPLKIP, MTX3, NCOA6, NDUFAF4, NXPH2, OGFRL1, ONECUT2, OTUD1, PDS5B, PELI2, PFN2, PHF12, PICALM, PIM3, PLCG2, PNN, PPP3CA, PPP6R3, PSME3, PSME3IP1,
PTBP2, PTPRK, RAB11AL, RAB3C, RAB3GAP2, RAB40B, RAB5C, RHBDL3, RHOT2, RIMS2, RPS6KA6, SCN9A, SEC14L1, SEC62, SEH1L, SEL1L, SGMS1, SLC22A16, SLC25A1, SLC30A9, SLC4A7, SLC6A17, SLITRK6, SPIN1, SPIN1L,
SPOCK3, STXBP5L, TBC1D9, TCF7L2, TMEM254, TMEM33, TNFSF10, TRHDE, TSPAN12, TXLNG, USP34, VMP1, VPS13A, VSTM2A, WDFY1, WDR33, WHSC1, XRN1, ZDHHC15, ZNF385D, ZNF827, ZNRF3

Transcript models since retired from RefSeq, score 80 or more (229):
XM_004939933, XM_015292584, XM_015288556, XM_015282981, XM_015277824, XM_015286785, XM_015287722, XM_015281228, XM_015290541, XM_015284456, XM_015297572, XM_015274385, XM_015293747, XM_015281229, XM_004935790, XM_015284847, XM_015281223, XM_424021, XM_015291850, XM_015288121, XM_015281790, XM_015285499, XM_004946716, XM_015295105, XM_015291937,
XM_015290629, XM_015286784, XM_015284851, XM_015279844, XM_015286003, XM_015291561, XM_015280210, XM_015278278, XM_015290738, XM_015295055, XM_015295075, XM_015276092, XM_015279848, XM_015291947, XM_015284453, XM_015291728, XM_015295037, XM_015291816, XM_015291971, XM_015298628, XM_015290539, XM_015297571, XM_015295110, XM_015290935, XM_004937195,
XM_015283720, XM_015289637, XM_015274396, XM_015283106, XM_015281222, XM_015279396, XM_015291661, XM_015285640, XM_015287475, XM_015285631, XM_015287281, XM_004946168, XM_015286922, XM_015280413, XM_414166, XM_015284857, XM_015286893, XM_015286004, XM_015291942, XM_015287278, XM_015291945, XM_015277634, XM_015299167, XM_415687, XM_015300449,
XM_015281224, XM_015282854, XM_015291820, XM_015287276, XM_004938814, XM_015284454, XM_015274392, XM_015300197, XM_015290922, XM_015288554, XM_015285789, XM_015274443, XM_015284853, XM_015290936, XM_015295215, XM_015292433, XM_015290919, XM_015284850, XM_015277319, XM_015287280, XM_015279847, XM_015278513, XM_015281227, XM_015282982, XM_015290932,
XM_015285785, XM_015296272, XM_015297573, XM_015275777, XM_015296385, XM_015278903, XM_015289955, XM_015289410, XM_015281412, XM_015289967, XM_015296273, XM_015286007, XM_015290933, XM_015275131, XM_015297570, XM_003640980, XM_015275474, XM_015274436, XM_015291560, XM_015279350, XM_015285500, XM_015295220, XM_015292586, XM_015278917, XM_015287275,
XM_015278515, XM_015285788, XM_015277314, XM_015285787, XM_015274382, XM_015280086, XM_015288398, XM_015286924, XM_004938794, XM_015290540, XM_015274411, XM_015300196, XM_015290536, XM_015286779, XM_015276480, XM_015281666, XM_015285501, XM_015288128, XM_015290534, XM_015277524, XM_015284848, XM_015281012, XM_015288956, XM_015286360, XM_015288555,
XM_015296386, XM_015283123, XM_015281729, XM_015296276, XM_015291940, XM_015274672, XM_015281226, XM_015277237, XM_004940304, XM_004938815, XM_015273223, XM_015277635, XM_015295017, XM_015283042, XM_015295033, XM_015285997, XM_015278214, XM_004940455, XM_015277519, XM_015277636, XM_015284849, XM_015276090, XM_015274440, XM_015277315, XM_421376,
XM_015273215, XM_015280269, XM_015296996, XM_015278514, XM_015274401, XM_015290538, XM_015274431, XM_015295028, XM_015279812, XM_015293181, XM_015280412, XM_015278910, XM_015274425, XM_015278915, XM_015281230, XM_015290931, XM_015301032, XM_015291943, XM_015296384, XM_015290532, XM_015290924, XM_015277316, XM_015291944, XM_015275327, XM_015279846,
XM_422021, XM_004939934, XM_015292585, XM_015285483, XM_015292588, XM_015287355, XM_015279343, XM_015290537, XM_015288548, XM_015284730, XM_015281018, XM_015285786, XM_015290737, XM_015278277, XM_015290934, XM_015282021, XM_015279361, XM_015284571, XM_015280240, XM_015291195, XM_015286648, XM_015276104, XM_015296268, XM_015290535, XM_015275322,
XM_015291941, XM_015274407, XM_015275227, XM_015295092

microRNA: gga-miR-3524b-3p
